Organism: Saccharomyces cerevisiae S288C
Source: Saccharomyces Genome Database phenotype annotations

Genes whose perturbation gives this phenotype (15):
- DGR1 (Dgr1p): null, classical genetics PMID:25116136
- MSH6 (mismatch repair ATPase MSH6): null, classical genetics PMID:25116136
- TPS2 (trehalose-phosphatase TPS2): null, classical genetics PMID:25116136
- CDA1 (chitin deacetylase CDA1): null, classical genetics PMID:25116136
- VPS64 (Vps64p): null, classical genetics PMID:25116136
- NOP16 (Nop16p): null, classical genetics PMID:25116136
- UFD4 (putative ubiquitin-protein ligase UFD4): null, classical genetics PMID:25116136
- DGR2 (Dgr2p): null, classical genetics PMID:25116136
- PCL8 (Pcl8p): null, classical genetics PMID:25116136
- ROD1 (Rod1p): null, classical genetics PMID:25116136
- ILM1 (Ilm1p): null, classical genetics PMID:25116136
- ROX3 (Rox3p): null, classical genetics PMID:25116136
- PAC2 (Pac2p): null, classical genetics PMID:25116136
- EDC2 (Edc2p): null, classical genetics PMID:25116136
- RIM20 (Rim20p): null, classical genetics PMID:25116136

Phenotype: resistance to chemicals: normal (2-deoxy-D-glucose)
Parent terms: is a resistance to chemicals: normal
